Organism: Rattus norvegicus
Source: Rat Genome Database disease ontology annotations
Evidence codes: ISO sequence orthology

Genes annotated directly (1):
- Srp72 (signal recognition particle 72): ISO from OMIM; ISO from ClinVar PMID:17576681

Disease: Bone Marrow Failure Syndrome 1
Identifier: DOID:9001587
Synonyms: AUTOSOMAL DOMINANT APLASIA AND MYELODYSPLASIA; BMFF; BMFS1; BONE MARROW FAILURE, FAMILIAL; SRP72-RELATED CONDITION
Parent terms: is a myelodysplastic syndrome; is a aplastic anemia; is a Congenital Bone Marrow Failure Syndromes
